pindolol
Rattus norvegicus, DrugCentral

Targets (7):
- Htr2a (5-hydroxytryptamine receptor 2A): pKi 4.53; gpcr
- Htr2c (5-hydroxytryptamine receptor 2C): pKi 4.53; gpcr
- Htr1b (5-hydroxytryptamine receptor 1B): pKi 7.1; gpcr
- Htr2b (5-hydroxytryptamine receptor 2B): pKi 4.53; gpcr
- Htr1d (5-hydroxytryptamine receptor 1D): pKi 7; gpcr
- Htr1a (5-hydroxytryptamine receptor 1A): pKi 7.7; gpcr
- Htr1f (5-hydroxytryptamine receptor 1F): pKi 7; gpcr
